Organism: Saccharomyces cerevisiae
Source: YeastEnrichr library PPI Hubs BioGRID 2018
Set type: interaction partners of the named gene

Genes (306):
RGT1, CDC3, APN1, KAP95, FOB1, NET1, VMA1, RSC3, TAF6, CTI6, YHM2, PHO2, HHO1, BDF2, DED81, DNM1, IES5, SWI3, STE12, SPT23, SWC3, MPM1, NGG1, FHL1, SNF2,
SHR5, TAF9, SNT1, INO80, SEC31, GPD1, TAF5, NDE1, POL30, RPB10, ATP1, RXT2, NEW1, MIP1, WAR1, GAL10, DAL81, ORC4, ISW2, SWI1, CDC14, SIN3, SWI6, CBP3, HTZ1,
UME6, EAF1, TUF1, RLF2, UPC2, ACE2, SDS3, UME1, DHH1, SIR3, ORC2, SSD1, CRZ1, ADE5, RPB3, ISW1, HOS4, HIR3, SRV2, EAF5, SNF12, HSP42, AHA1, IES1, HST1,
DOT6, MMM1, ADR1, GPD2, FPR1, NHP6A, CCT2, YPD1, BBP1, OST1, SWC4, BAS1, ABF1, MIG1, THS1, ASG1, IDH1, YAF9, BRF1, RBG2, ALD4, HIR2, SEC18, GCN5, ARP7,
SMC2, CLU1, RNA14, HFI1, CCT7, MCM3, HAL9, EPL1, EAF3, GLN3, CDC9, SEC21, STB3, LOA1, CCT6, LEU1, RTT102, HAP1, RSC9, RAD3, GAL7, SMC1, MSN1, SAC6, VMA13,
HPC2, TAF1, PDC2, TAF12, SLA2, SKN7, HTL1, RPT4, KAR1, TFC7, VMA8, SFH1, RSC1, TFC4, RPN8, SKO1, SRM1, KSS1, YAP1, HTB2, SPC98, BMH1, POL2, SPT3, AFT1,
CAT8, DIG2, MCM6, HHT1, MCM4, MDM12, UBP8, FAS2, SWI4, TCB1, RPT6, PDB1, LDB7, TAF10, CDC33, RSC8, NTO1, YMR045C, GRX5, GTT3, SWR1, MPT5, DPB4, RNR1, SET3,
VPS72, RCO1, MCM5, RVS167, MCM7, TAF7, SNF5, GSY2, SUM1, IXR1, SPT20, GFA1, IOC4, TRX2, IES3, CCR4, MSN4, NPL6, ENV11, RPD3, GAL1, GUS1, TDA9, RPT3, HXT7,
ITC1, YRF1-1, RSC58, ADA2, HXK1, MSN2, TEC1, ORC1, TAF3, SGF29, RNR4, GAL2, RSC4, YLR278C, SGF73, VHR2, APL4, SSL2, LYS12, RPN2, SEC27, ACS1, MIR1, HAA1, MOT1,
RTG1, YTA7, CHD1, TRI1, MBP1, STP1, TBF1, YPK1, IOC2, MOT3, PDR1, HOS3, MDJ1, ARP4, SPT7, RAP1, URA7, TRA1, HTB1, MDM34, GSP1, SRO9, HEH2, CBF2, GAL11,
RPN7, SWI5, CDC39, HIR1, CAC2, TFB2, MGA2, SSL1, KGD2, PUF3, SPT15, STP4, MCD1, MCM1, DEP1, UBC1, CCT4, ARP9, PCK1, COP1, TAF14, SAS3, PSH1, MET4, SMC3,
ARP5, BUR6, RTG3, STH1, SEC28, TFB1, SIR2, HTA2, GDS1, AZF1, GCN1, RVB2, PHO4, RVS161, RSC30, IOC3, HHF1, SPT21, MYO2, SPP41, ORC3, RSC2, STP3, BFA1, RPT2,
TAF4, YKT6, CST6, RSC6, TOF2, BEM2

Gene list: SPT10
